GO term: glutamate-tRNA ligase activity
Species: Arabidopsis thaliana
Database: Gene Ontology annotations
Description: Catalysis of the reaction: ATP + L-glutamate + tRNA(Glu) = AMP + diphosphate + L-glutamyl-tRNA(Glu).
Identifier: GO:0004818
Synonyms: glutamyl-tRNA synthetase activity
Parent terms: is a aminoacyl-tRNA ligase activity
Aspect: molecular function
Evidence codes: IBA biological aspect of ancestor; IEA electronic annotation

Genes annotated directly (2):
- AT5G26710 (Glutamyl/glutaminyl-tRNA synthetase, class Ic): enables, IEA; IBA
- ERS (glutamate tRNA synthetase): enables, IEA; IBA
